Organism: Homo sapiens
Source: Harmonizome dataset HuGE Navigator Gene-Phenotype Associations
Set type: phenotype
Association: gene-phenotype associations by automated GWAS curation
Measurement: genetic association by text-mining

Genes (7):
CLN3, CLN5, CLN6, CLN8, MFSD8, PPT1, TPP1

Gene set: Neuronal Ceroid-Lipofuscinoses
